TNF-alpha/Nf-kappa B signaling complex (RPL6, RPL30, RPS13, CHUK, DDX3X, NFKB2, NFKBIB, REL, IKBKG, NFKB1, MAP3K8, RELB, GLG1, NFKBIA, RELA, TNIP2,  GTF2I) (human)
Homo sapiens, Enrichr library CORUM

Set type: subunits of a protein complex or assembly
Resource: http://mips.helmholtz-muenchen.de/genre/proj/corum/

Genes (17):
TNIP2, GLG1, NFKBIB, RPS13P2, IKBKG, REL, NFKBIA, RPL6P10, RPL30, GTF2I, DDX3X, RELB, CHUK, RELA, NFKB1, NFKB2, MAP3K8
